# Adult Pineoblastoma

Organism: Homo sapiens
Source: DisGeNET, all sources
Class: Neoplastic Process

Score below 0.1, mostly text-mined (13):
ASMT, DICER1, CRX, CD99, MYC, MYCN, RB1, SMARCB1, TPH1, PDE4DIP, DROSHA, CRB3, DICER1-AS1

UMLS: C0281332
